Organism: Mus musculus
Source: miEAA, GO Annotations indirect mature

microRNAs (3):
- mmu-miR-17-5p
- mmu-miR-340-5p
- mmu-miR-375-3p

microRNA set: adrenal chromaffin cell differentiation (GO:0061104)
